CEBPG (CCAAT enhancer binding protein gamma) (part 3 of 4)
Homo sapiens, GTRD 20.06

Method: at least one ChIP-seq meta-cluster of the factor in the promoter, -1000 to +100 bp from the transcription start site

Bound genes, continued:
H2AC7, H2AC8, H2AZ2, H2AZ2-DT, H2AZP7, H2BC10, H2BC12, H2BC15, H2BC16P, H2BC17, H2BC18, H2BC21, H2BC7, H2BC8, H3C12, H3C8, H3C9P, H3P41, H4C2, H4C3, H4C4, H4C5, H4C8, H6PD, HAAO,
HABP2, HABP4, HACE1, HACL2, HAGH, HAL, HAMP, HAPLN1, HAPLN2, HAPSTR1, HAS2-AS1, HAUS2, HAUS4, HAUS5, HAUS5-DT, HAUS6, HAUS7, HAUS8, HAVCR1, HAX1, HBEGF, HBG1, HBM, HBP1, HBS1L,
HBZP1, HCAR1, HCAR2, HCAR3, HCFC1R1, HCG11, HCG15, HCG20, HCG27, HCP5, HDAC11, HDAC11-AS1, HDAC2, HDAC3, HDAC4, HDAC4-AS1, HDAC5, HDAC7, HDAC8, HDGF, HDGFL3, HDLBP, HEATR5A, HEATR5A-DT, HEATR5B,
HEBP2, HECTD1, HECTD3, HECW1, HEG1, HELQ, HEMK2, HERC2P2, HERC3, HERC4, HERPUD1, HERPUD2, HERPUD2-AS1, HES4, HEXA, HEXA-AS1, HEXD, HEXIM2, HGD, HGFAC, HHIPL2, HIBCH, HIC2, HID1, HIF1AN,
HIGD2A, HIKESHIP2, HINT1, HINT2, HIP1, HIPK1, HIPK1-AS1, HIPK3, HIRA, HIRIP3, HISLA, HIVEP1, HIVEP2, HJV, HK1, HK2-DT, HLA-DMA, HLA-DMB, HLA-DRB1, HLA-F-AS1, HLA-J, HLCS-AS1, HM13, HM13-IT1, HMBOX1,
HMBS, HMCN1, HMCN2, HMG20A, HMG20B, HMGA1, HMGA2, HMGA2-AS1, HMGB1, HMGB2, HMGB3P22, HMGCL, HMGCR, HMGN1P32, HMGN2, HMGN2P26, HMGN4, HMGXB3, HMMR, HMOX1, HMOX2, HMX3, HNF1A-AS1, HNF1B, HNF4G,
HNMT, HNRNPA1, HNRNPA1P29, HNRNPA3, HNRNPC, HNRNPD, HNRNPF, HNRNPH1, HNRNPH3, HNRNPL, HNRNPLL, HNRNPU, HNRNPUL1, HNRNPUL2, HNRNPUL2-BSCL2, HOATZ, HOMER1, HOMER2, HOOK2, HOXA5, HOXB5, HOXB9, HOXC13-AS, HOXC6, HOXC9,
HOXD11, HP, HP1BP3, HPCAL1, HPD, HPDL, HPN, HPR, HPS4, HPS6, HPX, HRCT1, HRG, HRK, HS1BP3-IT1, HS3ST2, HSBP1L1, HSCB, HSD11B1L, HSD17B1, HSD17B1-AS1, HSD17B11, HSD17B12, HSD17B2, HSD17B3-AS1,
HSD17B4, HSD17B7, HSD17B7P2, HSD52, HSDL2, HSF2BP, HSF4, HSH2D, HSP90AA1, HSPA14, HSPA1B, HSPA2, HSPA2-AS1, HSPA4, HSPA4L, HSPA8, HSPA9, HSPB6, HSPB7, HSPBAP1, HSPBP1, HSPH1, HTD2, HTR1A, HTR1D,
HTR1F, HTR3E, HTR5A, HTRA2, HUS1, HVCN1, HYAL3, HYAL4, HYCC2, HYPK, IARS1, IBTK, ICAM1, ICAM3, ICAM4, ICE1, ID2, ID2-AS1, IDH1, IDH1-AS1, IDH3A, IDH3B, IDO1, IDUA, IER2,
IER3IP1, IFI16, IFIH1, IFIT2, IFIT3, IFITM2, IFITM3, IFNAR1, IFNGR1, IFNWP19, IFRD1, IFT122, IFT172, IFT20, IFT22, IFT38, IFT46, IFT52, IFT74, IFT80, IFT81, IFTAP, IGF1R, IGF2, IGF2BP2,
IGFBP1, IGFL2, IGFLR1, IGHMBP2, IGHV1-3, IGHV3-57, IGLV11-55, IGLV2-8, IGLV3-10, IGLV3-7, IGLV6-57, IGSF1, IGSF9, IK, IKBKE, IKBKG, IKZF1, IKZF3, IKZF4, IKZF5, IL10RA, IL10RB, IL13RA1, IL16, IL17B,
IL18RAP, IL19, IL1B, IL1R1, IL1R1-AS1, IL1RAP, IL1RN, IL20, IL20RB, IL21R, IL23A, IL31RA, IL32, IL33R, IL34, IL3RA, IL40, IL4R, IL5, IL5RA, IL6, IL6R, IL6ST, IL6ST-DT, ILF3,
ILF3-DT, IMMT, IMP3, IMPA1, IMPA2, IMPDH2, INAVA, INCENP, INF2, ING1, ING3, ING4, INHA, INHBC, INHBE, INKA2, INO80B, INO80B-WBP1, INO80C, INO80D, INO80E, INPP1, INPP5B, INPP5K, INSR,
INTS11, INTS12, INTS3, INTS5, INTS7, INTS9, INTU, IP6K2, IPO11, IPO13, IPO8, IQANK1, IQCB1, IQCH, IQCH-AS1, IQCK, IQCN, IQGAP1, IQGAP2, IQSEC1, IRAG1-AS1, IRAG2, IRAK4, IREB2, IRF2,
IRF2-DT, IRF2BP1, IRF2BPL, IRF9, IRGC, IRS1, IRX6, ISG15, ISG20, ISG20L2, ISL2, ISLR2, ISOC1, ISOC2, IST1, ISY1, ISY1-RAB43, ITFG2, ITFG2-AS1, ITGA1, ITGA2B, ITGA5, ITGA6, ITGA7, ITGA9,
ITGAL, ITGB1, ITGB1BP2, ITGB2, ITGB3BP, ITGB5, ITIH2, ITM2A, ITM2B, ITPKA, ITPR1, ITPR2, ITPR3, ITPRID2, ITPRIP, ITSN1, ITSN2, IVD, IWS1, IZUMO4, JADE2, JAG1, JAGN1, JAK1, JAK3,
JAZF1, JDP2, JMJD4, JMJD6, JMY, JOSD1, JOSD2, JPT2, JPX, JRK, JSRP1, JTB, JTB-DT, JUNB, KAAG1, KANK1, KANK4, KANSL1, KANSL1L, KANSL2, KANSL3, KAT14, KAT5, KAT7, KAT8,
KATNA1, KATNB1, KATNBL1, KAZALD1, KBTBD3, KBTBD4, KBTBD6, KBTBD6-DT, KBTBD7, KCNB1, KCNC3, KCNH6, KCNIP2-AS1, KCNJ11, KCNJ16, KCNK1, KCNK12, KCNK7, KCNMA1, KCNMA1-AS1, KCNMB3, KCNQ2, KCNT2, KCTD11, KCTD13,
KCTD14, KCTD15, KCTD16, KCTD2, KCTD3, KCTD5, KCTD6, KCTD7, KCTD9, KDM1A, KDM2A, KDM3A, KDM3B, KDM5A, KDM5B, KDM5C, KDM6B, KDSR, KEAP1, KHDRBS3, KHK, KHNYN, KIAA0232, KIAA0319, KIAA0319L,
KIAA0586, KIAA0825, KIAA1143, KIAA1217, KIAA1328, KIAA1586, KIAA1958, KIAA2012, KIAA2013P1, KICS2, KIF11, KIF15, KIF16B, KIF17, KIF18A, KIF18B, KIF1A, KIF20A, KIF20B, KIF23, KIF24, KIF27, KIF2A, KIF5C, KIF9,
KIFBP, KIFC1, KIFC2, KIFC3, KIR3DP1, KLC1, KLC2, KLC4, KLF11, KLF13, KLF2-DT, KLF5, KLF6, KLHDC1, KLHDC2, KLHDC4, KLHL12, KLHL17, KLHL18, KLHL20, KLHL21, KLHL22, KLHL24, KLHL25P1, KLHL27,
KLHL38, KLHL41, KLHL7, KLK10, KLLN, KLRG1, KMO, KMT2A, KMT2C, KMT2E, KMT5A, KMT5C, KNG1, KNL1, KNOP1, KNSTRN, KNTC1, KPNA1, KPNA2, KPNA6, KPNA7, KPNB1, KPNB1-DT, KRABD3, KRAS,
KREMEN1, KRI1, KRIT1, KRR1, KRT12, KRT17, KRT18, KRT18P4, KRT18P67, KRT19, KRT23, KRT79, KRT8, KRT8P10, KRT8P3, KRTAP1-5, KRTAP19-3, KRTAP19-7, KRTAP2-4, KRTAP20-1, KRTAP3-1, KRTAP4-3, KRTAP5-3, KRTAP5-7, KRTCAP2,
KSR1, KSR2, KTI12, KYAT1, KYNU, L1TD1, L3MBTL1, L3MBTL2, LACTBL1, LAD1, LAIR1, LAMA1, LAMA4, LAMB4, LAMC3, LAMP1, LAMP2, LAMP5, LAMTOR3, LAMTOR4, LANCL1, LAP3, LAP3P1, LAP3P2, LAPTM4A,
LARGE1, LARP1, LARP7, LARS1, LARS2, LASP1, LAX1, LBHD1, LBP, LBX2-AS1, LCAT, LCK, LCLAT1, LCMT1, LCMT1-AS1, LCMT2, LCN12, LCN2, LCN8, LCOR, LDAH, LDB3, LDHA, LDHD, LDLR,
LDLRAD4, LEMD3, LENG1, LEO1, LEP, LERFS, LETM2, LETMD1, LFNG, LGALS2, LGALS8, LGALS8-AS1, LGALSL, LGI1, LGMN, LGR4, LGR5, LHFPL2, LHFPL4, LHFPL5, LHX6, LIAS, LIFR, LIFR-AS1, LIG3,
LIG4, LILRA1, LILRA2, LIMD1, LIMK2, LIMS1, LIN28B, LIN37, LIN54, LIN7B, LIN7C, LIN9, LINC-PINT, LINC00112, LINC00189, LINC00200, LINC00216, LINC00222, LINC00229, LINC00240, LINC00242, LINC00254, LINC00261, LINC00297, LINC00310,
LINC00339, LINC00365, LINC00466, LINC00467, LINC00471, LINC00479, LINC00485, LINC00491, LINC00504, LINC00540, LINC00607, LINC00616, LINC00620, LINC00632, LINC00642, LINC00654, LINC00680, LINC00853, LINC00858, LINC00861, LINC00862, LINC00869, LINC00870, LINC00877, LINC00910,
LINC00921, LINC00926, LINC00941, LINC00957, LINC00958, LINC01010, LINC01012, LINC01029, LINC01091, LINC01126, LINC01128, LINC01132, LINC01134, LINC01145, LINC01152, LINC01169, LINC01191, LINC01198, LINC01255, LINC01260, LINC01264, LINC01275, LINC01291, LINC01293, LINC01300,
LINC01352, LINC01359, LINC01366, LINC01397, LINC01398, LINC01409, LINC01433, LINC01549, LINC01558, LINC01584, LINC01586, LINC01600, LINC01619, LINC01634, LINC01635, LINC01646, LINC01671, LINC01739, LINC01767, LINC01770, LINC01775, LINC01820, LINC01827, LINC01833, LINC01843,
LINC01844, LINC01892, LINC01909, LINC01960, LINC02008, LINC02015, LINC02026, LINC02028, LINC02093, LINC02124, LINC02125, LINC02131, LINC02159, LINC02166, LINC02210, LINC02210-CRHR1, LINC02218, LINC02243, LINC02259, LINC02288, LINC02293, LINC02331, LINC02352, LINC02363, LINC02366,
LINC02377, LINC02410, LINC02453, LINC02454, LINC02476, LINC02499, LINC02518, LINC02532, LINC02538, LINC02542, LINC02556, LINC02569, LINC02610, LINC02614, LINC02615, LINC02652, LINC02683, LINC02722, LINC02739, LINC02843, LINC02860, LINC02863, LINC02880, LINC02889, LINC02893,
LINC02932, LINC02965, LINC02971, LINC02983, LINC02985, LINC02991, LINC03011, LINC03014, LINC03015, LINC03033, LINC03050, LINC03064, LINC03099, LINC03100, LINC03140, LINC03146, LINC03235, LINS1, LIPC, LIPE, LIPT1, LIPT2-AS1, LITAFD, LITATS1, LIX1L-AS1,
LLGL2, LLPH, LLPH-DT, LMAN1L, LMAN2, LMBR1, LMBR1L, LMBRD1, LMF1, LMF2, LMNB1, LMNB1-DT, LMNTD2, LMO4, LMO7, LNC-LBCS, LNC-RHL1, LNCATV, LNP1, LOC100128362, LOC100128548, LOC100128770, LOC100130612, LOC100131496, LOC100288637,
LOC100419293, LOC100419572, LOC100420008, LOC100420083, LOC100420096, LOC100420385, LOC100421775, LOC100421842, LOC100422020, LOC100422188, LOC100422453, LOC100505985, LOC100506235, LOC100507053, LOC100507250, LOC100507562, LOC100652758, LOC100652967, LOC100996660, LOC101926907, LOC101927018, LOC101927143, LOC101927164, LOC101927237, LOC101927344,
LOC101927588, LOC101927608, LOC101927702, LOC101927993, LOC101928053, LOC101928565, LOC101928893, LOC101929609, LOC102723324, LOC102723834, LOC102724877, LOC105369167, LOC105369187, LOC105369728, LOC105370047, LOC105370489, LOC105370532, LOC105370777, LOC105371240, LOC105371773, LOC105371824, LOC105372424, LOC105372480, LOC105372988, LOC105373440,
LOC105373888, LOC105374308, LOC105374971, LOC105375070, LOC105375781, LOC105375924, LOC105376292, LOC105376944, LOC105378933, LOC105379311, LOC107984851, LOC107984948, LOC107985532, LOC107986375, LOC107986951, LOC112267969, LOC112268136, LOC122455340, LOC124900175, LOC124900179, LOC124900227, LOC124900228, LOC124900245, LOC124900256, LOC124900275,
LOC124900291, LOC124900322, LOC124900339, LOC124900346, LOC124900380, LOC124900399, LOC124900409, LOC124900428, LOC124900453, LOC124900476, LOC124900538, LOC124900559, LOC124900916, LOC124901355, LOC124901405, LOC124901508, LOC124902847, LOC124903037, LOC124903387, LOC124903567, LOC124903574, LOC124903629, LOC124903667, LOC124904072, LOC124904116,
LOC124904154, LOC124904242, LOC124904613, LOC124904631, LOC124904634, LOC124904642, LOC124904669, LOC124904686, LOC124904695, LOC124904701, LOC124904769, LOC124904795, LOC124905119, LOC124906141, LOC124906209, LOC124906382, LOC124909446, LOC127814295, LOC158434, LOC284788, LOC284798, LOC285804, LOC359819, LOC388248, LOC388282,
LOC401703, LOC642474, LOC644169, LOC646012, LOC651644, LOC730098, LOC730668, LOC791091, LOH12CR2, LONP1, LONP2, LONRF1, LONRF3, LOX, LOXL1-AS1, LOXL4, LPAR2, LPAR6, LPCAT3, LPGAT1-AS1, LPIN1, LPIN3, LPO, LPP, LRBA,
LRCH2, LRCH3, LRCH4, LRG1, LRIF1, LRIG1, LRIG2, LRIG3, LRMDA, LRP10, LRP12, LRP1B, LRP4, LRRC17, LRRC23, LRRC27, LRRC28, LRRC37A17P, LRRC37A3, LRRC37A5P, LRRC40, LRRC41, LRRC42, LRRC49, LRRC4C,
LRRC51, LRRC56, LRRC57, LRRC59, LRRC63, LRRC75B, LRRC77P, LRRC8A, LRRC9, LRRCC1, LRRD1, LRSAM1, LSAMP, LSG1, LSM11, LSM12, LSM2, LSM4, LSM7, LSMEM1, LSP1P4, LSR, LTA4H, LTAP1, LTB4R2,
LTBP1, LTBP3, LTBR, LTN1, LTO1, LTV1, LUC7L, LUC7L2, LUCAT1, LUNAR1, LURAP1L, LURAP1L-AS1, LVRN, LY6G5C, LYAR, LYL1, LYPD5, LYPLA1, LYPLAL1, LYPLAL1-DT, LYRM1, LYRM7, LYSMD1, LYST, LYZ,
LZIC, LZTFL1, M6PR, MAB21L3, MAB21L4, MACF1, MAD1L1, MAD2L1, MAEL, MAF, MAFB, MAFG, MAFK, MAG, MAGEF1, MAGEH1, MAGI2, MAGOH, MAGOH-DT, MAGOHB, MAGT1, MAIP1, MAK16, MAL2, MALAT1,
MALT1-AS1, MAMDC2, MAML2, MAML3, MAN1A1, MAN1A2, MANBAL, MANF, MANSC1, MAP1LC3B, MAP2K1, MAP2K2, MAP2K3, MAP2K4, MAP2K6, MAP3K11, MAP3K12, MAP3K13, MAP3K19, MAP3K20, MAP3K3, MAP3K5, MAP3K6, MAP3K7, MAP3K7CL,
MAP3K8, MAP4, MAP4K1, MAP4K2, MAP4K3, MAP4K4, MAP4K5, MAP7D3, MAPDA, MAPK10, MAPK11, MAPK13, MAPK14, MAPK4, MAPK6, MAPK6-DT, MAPK8IP2, MAPK9, MAPK9-DT, MAPKAPK3, MAPKAPK5, MAPKAPK5-AS1, MAPKBP1, MAPRE3, MAPRE3-AS1,
MARCHF1, MARCHF2, MARCHF3, MARCHF4, MARCHF5, MARCHF6, MARCHF8, MARF1, MARK2, MARK4, MARS1, MARVELD1, MASP1, MAST3, MASTL, MAT1A, MAT2A, MATCAP1, MATCAP2, MATK, MATN2, MATN3, MAU2, MAZ, MBD4,
MBD6, MBIP, MBLAC1, MBNL1, MBNL3, MBTD1, MBTPS1, MBTPS2, MCAM, MCAT, MCC, MCCC1, MCF2L, MCF2L2, MCL1, MCM10, MCM3, MCM3AP, MCM5, MCM7, MCM8, MCMBP, MCOLN1, MCRIP2, MCTP1,
MCTS1, MCTS2, MDC1, MDH1, MDH2, MDM2, MDM4, MDP1, ME2, MECOM, MECP2, MECR, MED1, MED15, MED15P9, MED17, MED18, MED22, MED23, MED24, MED25, MED27, MED28, MED28-DT, MED29,
MED30, MED4, MED8, MEF2C, MEF2D, MEFV, MEGF11, MEGF8, MEIG1, MEIOB, MEIS1, MEIS2, MEMO1, MEST, MET, METAP1, METAP2, Metazoa_SRP, METRN, METTL14, METTL14-DT, METTL15, METTL16, METTL23, METTL25,
METTL25B, METTL2B, METTL3, METTL4, METTL8, METTL9, MEX3D, MFAP1, MFAP3, MFAP4, MFF, MFF-DT, MFNG, MFRP, MFSD12, MFSD2A, MFSD2B, MFSD6, MFSD8, MGAT1, MGAT2, MGAT4A, MGAT4B, MGAT5, MGRN1,
MGST1, MGST3, MIA2, MIA2-AS1, MIB1, MICA, MICAL2, MICAL3, MICALL1, MICB, MICU1, MID1IP1, MIDEAS, MIDN, MIER1, MIER3, MIF4GD, MIF4GD-DT, MIGA2, MILIP, MILR1, MIMS1, MINDY1, MIPEPP3, MIPOL1,
MIR1-1HG, MIR1183, MIR1243, MIR1299, MIR1302-3, MIR138-2, MIR191, MIR1915, MIR193BHG, MIR194-1, MIR194-2HG, MIR200CHG, MIR2113HG, MIR223HG, MIR22HG, MIR300, MIR301B, MIR3116-2, MIR3142HG, MIR3143, MIR3178, MIR3181, MIR3189, MIR3190, MIR3194,
MIR345, MIR3611, MIR3649, MIR3650, MIR3651, MIR3681HG, MIR378E, MIR3928, MIR3929, MIR3944, MIR3976HG, MIR429, MIR4421, MIR4435-2HG, MIR4437, MIR4453HG, MIR4466, MIR4472-2, MIR4482, MIR4490, MIR4493, MIR449B, MIR449C, MIR4505, MIR4512,
MIR4515, MIR4519, MIR4521, MIR4522, MIR4536-1, MIR454, MIR4638, MIR4664, MIR4673, MIR4678, MIR4727, MIR4730, MIR4754, MIR4757, MIR4795, MIR4802, MIR4999, MIR503, MIR5091, MIR5093, MIR512-1, MIR5188, MIR5194, MIR548AL, MIR548AY,
MIR548H2, MIR548V, MIR549A, MIR5588, MIR5696, MIR5707, MIR5708, MIR584, MIR592, MIR610, MIR616, MIR618, MIR624, MIR626, MIR638, MIR649, MIR651, MIR659, MIR6790, MIR6853, MIR7-3HG, MIR7111, MIR7160, MIR759, MIR760,
MIR762HG, MIR7848, MIR7850, MIR7973-1, MIR7977, MIR8078, MIR9-3HG, MIS12, MIS18A-AS1, MIS18BP1, MISP3, MITD1, MITF, MIX23, MKI67, MKKS, MKLN1, MKNK1, MKNK2, MKRN1, MKRN2, MKS1, MLC1, MLEC, MLH1,
MLH3, MLLT1, MLLT3, MLST8, MLXIP, MMAB, MMACHC, MMD, MMP15, MMP19, MMP2, MMS19, MMUT, MNAT1, MNMIP1, MNT, MOB3A, MOB4, MOCS1, MOCS2-DT, MOCS3, MOGAT3, MOGS, MOK, MON1A,
MON1B, MORC2, MORC3, MORC4, MORF4L2, MORN1, MORN2, MORN4, MORN5, MOSMO, MOSPD2, MOSPD3, MOV10, MPC1, MPC2, MPDZ, MPG, MPHOSPH10, MPHOSPH9, MPIG6B, MPND, MPP1, MPPE1, MPST, MPV17,
MPV17L2, MPZ, MPZL1, MR1, MRAP, MRAS, MRC2, MRFAP1, MRGPRX3, MRM3, MROCKI, MROH2A, MROH8, MRPL1, MRPL12, MRPL13, MRPL15, MRPL16, MRPL17, MRPL18, MRPL2, MRPL20, MRPL21, MRPL22, MRPL24,
MRPL27, MRPL28, MRPL3, MRPL30, MRPL35, MRPL38, MRPL39, MRPL4, MRPL40, MRPL43, MRPL44, MRPL45, MRPL46, MRPL53, MRPL54, MRPL55, MRPL57, MRPL58, MRPS10, MRPS11, MRPS12, MRPS15, MRPS16, MRPS17, MRPS18B,
MRPS18C, MRPS2, MRPS21, MRPS24, MRPS26, MRPS27, MRPS28, MRPS30, MRPS30-DT, MRPS31, MRPS31P5, MRPS33, MRRF, MRTFA, MS4A3, MSANTD3, MSI2, MSL1, MSL2, MSMO1, MST1, MST1L, MSTO1, MT1F, MT2A,
MTA2, MTAP, MTARC1, MTARC2, MTBP, MTCH2, MTCL1, MTCL2, MTCO2P4, MTCO2P9, MTCO3P12, MTCO3P47, MTCYBP10, MTERF1, MTERF4, MTF1, MTF2, MTFR1, MTFR2, MTHFD1, MTHFD1L, MTHFD2, MTHFD2L, MTIF2, MTLN,
MTMR12, MTMR14, MTMR4, MTMR7, MTMR9, MTND3P6, MTND5P8, MTO1, MTOR, MTPAP, MTRF1, MTRR, MTSS1, MTTP, MUL1, MUSTN1, MVB12A, MVB12B, MVK, MVP, MX2, MXD1, MXI1, MXRA7, MYADM,
MYB, MYBL1, MYBPC1, MYBPHL, MYC, MYCBP2, MYCBP2-AS1, MYCBPAP, MYCL, MYDGF, MYEF2, MYG1, MYH10, MYH11, MYH9, MYL12-AS1, MYL12A, MYL12B, MYL6, MYL6B, MYL6B-AS1, MYLK, MYLK3, MYNN, MYO10,
MYO15A, MYO18A, MYO18B, MYO1A, MYO1B, MYO1F, MYO3B-AS1, MYO5A, MYO5B, MYO7A, MYO9A, MYO9B, MYOCOS, MYOM1, MYOM3, MYRF, MZF1, MZT1, MZT2B, N4BP1, N4BP2L1, N4BP2L2, NAA15, NAA30, NAA38,
NAA50, NAA60, NAA80, NAAA, NAALADL2, NAB1, NAB2, NABP2, NACA, NACA4P, NACC1, NADK, NADK2, NADSYN1, NAF1, NAGPA, NAMPT, NAMPT-AS1, NANOS2, NANS, NAPA, NARS1, NARS2, NAT1, NAT10,
NAT14, NAT8, NAT9, NAV2, NAV3, NAXD, NBAS, NBEAL1, NBPF15, NBPF19, NBPF25P, NBR1, NBR2, NCAM1, NCAM2, NCAPG, NCAPH, NCAPH2, NCBP1, NCBP2, NCBP2AS2, NCBP3, NCK1-DT, NCOA2, NCOA3,
NCOA4, NCOA5, NCOA7, NCOA7-AS1, NCR3LG1, NCSTN, NDC80, NDE1, NDEL1, NDOR1, NDRG1, NDRG4, NDUFA11, NDUFA12, NDUFA2, NDUFA6-DT, NDUFA8, NDUFA9, NDUFAB1, NDUFAF1, NDUFAF2, NDUFAF3, NDUFAF5, NDUFAF7, NDUFB1,
NDUFB11, NDUFB3, NDUFB6, NDUFB7, NDUFC2, NDUFC2-KCTD14, NDUFS1, NDUFS2, NDUFS3, NDUFS4, NDUFS7, NDUFV1, NDUFV1-DT, NDUFV2, NDUFV2-AS1, NEAT1, NECAP1, NECAP2, NEDD4, NEDD4L, NEK10, NEK3, NEK4, NEK6, NEK7,
NEK8, NEK9, NEMF, NEMP1, NET1, NEU1, NEURL1, NEXMIF, NF1, NFASC, NFAT5, NFATC3, NFE2L1, NFE2L2, NFIA, NFIA-AS1, NFIB, NFIC, NFIL3, NFKB2, NFKBIA, NFKBIB, NFKBID, NFKBIL1, NFKBIZ,
NFRKB, NFU1, NFX1, NFXL1, NFYA, NGEF, NGLY1, NGRN, NHEJ1, NHLRC1, NHP2, NHSL1, NHSL2, NIBAN1, NIBAN2, NICN1, NID2, NIF3L1, NIFK, NINJ1, NINL, NIPA1, NIPA2, NIPAL1, NIPAL2,
NIPSNAP2, NISCH, NIT1, NIT2, NKAIN1, NKAIN4, NKAP, NKAPP1, NKIRAS1, NKIRAS2, NKX2-1, NKX6-3, NLE1, NLGN1, NLK, NLN, NLRC4, NLRP1, NLRP12, NLRP2, NME1, NME1-NME2, NME6, NME9, NMNAT1,
NMNAT2, NMRAL1, NMT1, NNMT, NOC3L, NOC4L, NODAL, NOL10, NOL11, NOL12, NOL3, NOL6, NOL7, NOL9, NOLC1, NOMO3, NOP10, NOP2, NOP53, NORAD, NOS2, NOS3, NOSIP, NOTCH1, NOTUM,
NOX1, NOX4P1, NOX5, NOXA1, NPBWR1, NPFFR2, NPHP1, NPHP3, NPHP3-ACAD11, NPHP4, NPHS2, NPLOC4, NPM1, NPNT, NPPA-AS1, NPPB, NPR1, NPRL3, NPSR1-AS1, NPW, NPY1R, NQO1-AS1, NQO2, NQO2-AS1, NR1D2,
NR1H2, NR1H3, NR1I2, NR2C2, NR2F1, NR2F1-AS1, NR2F2, NR2F2-AS1, NR2F6, NR3C1, NR4A1, NR4A2, NR6A1, NRBF2, NRBP1, NRCAM, NRDC, NREP, NRF1, NRIP1, NRL, NRP1, NRSN2, NRXN1, NRXN2,
NRXN3, NSA2, NSD1, NSDHL, NSF, NSFL1C, NSL1, NSMAF, NSMCE1, NSMCE1-DT, NSMCE2, NSMCE3, NSMCE4A, NSRP1, NSUN4, NSUN5, NSUN6, NSUN7, NT5C3A, NT5C3B, NT5DC2, NT5DC3, NT5M, NTAN1, NTHL1,
NTN4, NTNG1, NUCB1, NUCB2, NUCKS1P1, NUDC, NUDCD2, NUDCD3, NUDT16-DT, NUDT18, NUDT21, NUDT3, NUDT4, NUDT6, NUDT7, NUDT8, NUDT9, NUF2, NUFIP1, NUMA1, NUP107, NUP153, NUP155, NUP188, NUP205,
NUP214, NUP35, NUP42, NUP50, NUP50-DT, NUP58, NUP85, NUP93, NUP93-DT, NUP98, NUPR1, NUS1, NUSAP1, NUTM1, NUTM2B-AS1, NVL, NXF1, NXN, NXPH3, OARD1, OAT, OAZ1, OBI1, OBSCN-AS1, OBSL1,
OCEL1, OCIAD1, ODAD3, ODAD4, ODAM, ODC1, ODF2, OFD1, OGA, OGDH, OGDHL, OGFOD1, OGFOD2, OGFOD3, OGFR, OGFR-AS1, OGFRL1, OGN, OGT, OIP5, OIT3, OLA1, OLAH, OLFML2B, OLFML3,
OLR1, OMA1, ONECUT1, OPA1, OPA3, OPLAH, OPN3, OPN5, OPRM1, OR10S1, OR1F12P, OR2A25, OR2L5, OR2V2, OR51E2, OR52E3P, OR52E5, OR52Z1, OR5B21, OR7E14P, OR8H1, ORC1, ORC3, ORC4, ORC5,
ORM1, ORM2, ORMDL1P1, ORMDL3, OS9, OSBP2, OSBPL10, OSBPL6, OSBPL9, OSCAR, OSCP1, OSER1, OSER1-DT, OSGEPL1, OSGEPL1-AS1, OSGIN1, OSGIN2, OSM, OSMR, OSTCP1, OTOGL, OTUB1, OTUD5, OTUD6B, OTUD6B-AS1,
OTUD7A, OTUD7B, OTULIN, OTULIN-DT, OVCA2, OVOL1, OXCT1, OXLD1, OXNAD1, OXR1, P2RX4, P2RX6, P2RY6, P2RY8, P4HA2, P4HA3, P4HB, PAAF1, PABIR3, PABPC1, PABPC4, PABPC4L, PABPN1, PACRG, PACSIN2,
PAF1, PAFAH1B2, PAFAH2, PAH, PAK1, PAK3, PALB2, PALM, PALM3, PALMD, PALS2, PAM16, PANK1, PANK1-AS1, PANK2, PAQR7, PAQR8, PARAIL, PARD6A, PARD6B, PARL, PARN, PARP10, PARP3, PARP8,
PARP9, PARS2, PARVG, PATJ, PATL1, PATL1-DT, PATZ1, PAX6, PAX8-AS1, PAXBP1, PAXIP1, PBDC1, PBK, PBRM1, PCBD2, PCBP1, PCBP1-AS1, PCBP2, PCBP3, PCBP4, PCCB, PCDH1, PCDH15, PCDH18, PCDHA5,
PCDHA7, PCDHA8, PCDHB13, PCDHB15, PCDHB8, PCDHGA2, PCED1B, PCED1B-AS1, PCF11, PCGF1, PCGF5, PCGF6, PCID2, PCIF1, PCK1, PCK2, PCLAF, PCM1, PCNA, PCNP, PCNX1, PCNX4, PCNX4-DT, PCOLCE, PCSK4,
PCYOX1, PCYT1A, PDAP1, PDCD2, PDCD4, PDCD5, PDCD6, PDCD6IPP2, PDCD7, PDE11A, PDE3B, PDE4A, PDE4C, PDE4D, PDE6D, PDE7B-AS1, PDE8A, PDE9A, PDF, PDGFB, PDGFRA, PDGFRB, PDHA1, PDHA1P1, PDIA6,
PDK1, PDK3, PDK4, PDLIM1, PDLIM2, PDLIM5, PDLIM7, PDP2, PDPR, PDS5A, PDSS1, PDXDC1, PDXDC2P-NPIPB14P, PDZD2, PDZD7, PDZD9, PEAK1, PEAK3, PEBP1, PECAM1, PEF1, PEG10, PELATON, PELO-AS1, PELP1,
PELP1-DT, PEMT, PER1, PER2, PER3, PES1, PET100, PET117, PEX10, PEX11G, PEX16, PEX19, PEX26, PEX3, PEX39, PEX6, PFAS, PFDN1, PFDN2, PFDN6, PFKFB2, PFKFB4, PFKM, PFN1P2, PGAM1,
PGAM5, PGAP2, PGAP4, PGBD4, PGBD5, PGC, PGCKA1, PGLS, PGLS-DT, PGLYRP4, PGM2L1, PGRMC1, PGRMC2, PGS1, PHACTR2, PHACTR4, PHAF1, PHB1, PHB2, PHC3, PHF1, PHF10, PHF12, PHF19, PHF20,
PHF20L1, PHF3, PHF7, PHF8, PHGDH, PHIP, PHKB, PHLDA3, PHLDB1, PHLDB2, PHLDB3, PHOSPHO2, PHPT1, PHRF1, PHTF2, PHYKPL, PI4K2A, PI4KA, PIAS2, PIDD1, PIERCE1, PIEZO2, PIF1, PIGB, PIGC,
PIGF, PIGG, PIGK, PIGL, PIGM, PIGU, PIH1D1, PIK3C2A, PIK3C2B, PIK3C3, PIK3CD, PIK3IP1, PIK3R1, PIK3R3, PIK3R4, PIM1, PIM3, PIN1, PIN1-DT, PIN4, PINK1, PINX1, PIP4P1, PIP4P2, PIP5K1A,
PIP5K1B, PIP5KL1, PIPOX, PISD, PITHD1, PITPNA, PITPNC1, PITPNM1, PITPNM2-AS1, PITRM1, PITX1-AS1, PIWIL2, PJVK, PKD2, PKIB, PKIG, PKLR, PKM, PKMYT1, PKNOX1, PKNOX2, PKP4, PKP4-AS1, PLA2G12A, PLA2G15,
PLA2G2C, PLA2G4B, PLA2G4E-AS1, PLA2G6, PLAAT5, PLAC1, PLAUR, PLCD1, PLCH1, PLCXD1, PLCXD2, PLD1, PLD2, PLD5, PLEC, PLEKHA1, PLEKHA3, PLEKHA4, PLEKHA6, PLEKHA8, PLEKHA8P1, PLEKHB1, PLEKHF2, PLEKHG2, PLEKHG5,
PLEKHG7, PLEKHH1, PLEKHH3, PLEKHJ1, PLEKHM1, PLEKHM1P1, PLEKHM3, PLEKHO2, PLIN1, PLIN4, PLK1, PLK2, PLK3, PLK4, PLK5, PLLP, PLOD2, PLPP6, PLPPR1, PLPPR2, PLRG1, PLSCR1, PLSCR2, PLTP, PLXDC1,
PLXNB1, PLXNB3, PLXNC1-AS1, PM20D2, PMEL, PMM1, PMPCA, PMPCB, PMS2, PMS2CL, PMVK, PNISR, PNKD, PNLIPRP2, PNMA2, PNN, PNP, PNPLA1, PNPLA2, PNPLA6, PNPLA7, PNPLA8, PNPT1, PNRC1, PNRC2,
POC1A, POC5, POFUT2, POFUT3, POGK, POGLUT3, POLA1, POLD3, POLD4, POLDIP2, POLDIP3, POLE2, POLE3, POLE4, POLE4P1, POLG, POLG-DT, POLG2, POLH, POLI, POLN, POLQ, POLR1A, POLR1B, POLR1F,
POLR1G, POLR1H, POLR1HASP, POLR2C, POLR2E, POLR2J, POLR2J3-UPK3BL2, POLR2J4, POLR2K, POLR2M, POLR3E, POLR3GL, POLR3K, POLRMT, POM121C, POMP, POMT1, PON1, POP1, POP4, POP7, POR, POT1, POTEF, POU6F1,
PPA2, PPAN, PPAN-P2RY11, PPARD, PPARG, PPARGC1A, PPCDC, PPFIA3, PPFIBP2, PPIAP30, PPIAP46, PPIAP84, PPIB, PPID, PPIF, PPIG, PPIL1, PPIL3, PPIL4, PPIP5K2, PPL, PPM1A, PPM1B, PPM1D, PPM1G,
PPM1H, PPM1L, PPM1M, PPM1N, PPME1, PPP1CB, PPP1CC, PPP1R10, PPP1R12B, PPP1R12C, PPP1R13L, PPP1R15A, PPP1R15B, PPP1R16A, PPP1R1C, PPP1R21, PPP1R35, PPP1R36, PPP1R3C, PPP1R3D, PPP1R3F, PPP1R42, PPP1R9A, PPP2CA, PPP2CB,
PPP2R1A, PPP2R1B, PPP2R2A, PPP2R2C, PPP2R2D, PPP2R3B, PPP2R5A, PPP2R5B, PPP2R5C, PPP3CB-AS1, PPP4C, PPP4R1, PPP4R3A, PPP5D1P, PPP6R1, PPP6R2, PPRC1, PPT1, PQBP1, PRAG1, PRAME, PRAP1, PRC1, PRCP, PRDM10,
PRDM11, PRDM6, PRDX1, PRDX2, PRDX3, PRDX4, PRDX5, PRDX6, PRELID3A, PREPL, PREX1, PRG4, PRICKLE3, PRKAB1, PRKAB1-AS1, PRKAB2, PRKACA, PRKAG1, PRKCE, PRKCH, PRKCI, PRKCSH, PRKD2, PRKG1, PRKN,
PRKRA, PRKRIP1, PRLR, PRM2, PRM3, PRMT1, PRMT2IP, PRMT3, PRMT5, PRMT5-DT, PRMT9, PRND, PRNP, PRO1804, PROC, PRODH2, PROP1, PROSER1, PROSER2, PROSER3, PROX1, PROZ, PRPF38A, PRPF4, PRPF40A,
PRPF6, PRPF8, PRPS2, PRPSAP1, PRPSAP2, PRR13, PRR14L, PRR15, PRR19, PRR29, PRR29-AS1, PRR3, PRR5, PRR5-ARHGAP8, PRR7, PRRC2A, PRRC2B, PRRC2C, PRRG2, PRRT1B, PRSS1, PRSS12, PRSS2, PRSS22, PRSS23,
PRSS27, PRSS3, PRSS3P1, PRTG, PRUNE1, PRXL2A, PSAT1, PSCA, PSD4, PSEN1, PSENEN, PSG6, PSIP1, PSMA1, PSMA3-AS1, PSMA6, PSMB1, PSMB2, PSMB3, PSMB4, PSMB5, PSMB6, PSMB9, PSMC2, PSMC3,
PSMC3IP, PSMC4, PSMD1, PSMD12, PSMD14-DT, PSMD3, PSMD4, PSMD5, PSMD6, PSMD8, PSMD9, PSME2, PSME2P3, PSMF1, PSMG3, PSMG3-AS1, PSMG4, PSORS1C1, PSPC1, PSPH, PSTK, PSTPIP1, PTBP1, PTBP2, PTBP3,
PTCD1, PTCD2, PTCD3, PTCH1, PTEN, PTENP1-AS, PTGDR2, PTGER4, PTGES2, PTGES3, PTGR1, PTHLH, PTK2B, PTMA, PTOV1, PTP4A1, PTP4A2, PTPDC1, PTPN1, PTPN11, PTPN12, PTPN13, PTPN20, PTPN9, PTPRG,
PTPRH, PTPRK, PTPRN, PTPRS, PTRH1, PTRH2, PTS, PTTG1IP, PTX3, PUM1, PUM2, PUM3, PURA, PURB, PURPL, PUS10, PUS7L, PUSL1, PVRIG, PWP1, PWWP2A, PXN, PXN-AS1, PXYLP1, PYCR1
